Organism: Mus musculus
Source: Gene Ontology annotations
Aspect: cellular component
Further genes annotated only to more specific terms: 463
Evidence codes: IDA direct assay; IEA electronic annotation; ISO sequence orthology

Genes annotated directly (4):
- Chp1 (calcineurin-like EF hand protein 1): part of, IDA PMID:23904602; ISO PMID:34108458
- Ergic2 (ERGIC and golgi 2): part of, IEA; ISO
- Ergic3 (ERGIC and golgi 3): part of, IEA; ISO
- Slc9a1 (solute carrier family 9 (sodium/hydrogen exchanger), member 1): part of, IDA PMID:23904602; ISO PMID:34108458

Genes annotated directly: part of, ISO (4):
Osbpl5, Osbpl8, Osbpl9, Osbpl10

GO term: transporter complex
A protein complex facilitating transport of molecules (proteins, small molecules, nucleic acids) into, out of or within a cell, or between cells.
Identifier: GO:1990351
Parent terms: is a protein-containing complex
Child terms with annotated genes: transmembrane transporter complex (449); glucose transporter complex (1); peroxisomal importomer complex (2); phospholipid-translocating ATPase complex (12); intermembrane lipid transporter complex (5)
